Organism: Mus musculus
Source: miEAA, miRBase Seed family mature

microRNAs (1):
mmu-miR-6989-3p

microRNA set: GUCCACU
